# choriogonadotropin hormone receptor activity

Organism: Rattus norvegicus
Source: Gene Ontology annotations
Aspect: molecular function
Evidence codes: ISO sequence orthology

Combining with the choriogonadotropin hormone to initiate a change in cell activity.

Genes annotated directly (1):
- Lhcgr (luteinizing hormone/choriogonadotropin receptor): enables, ISO

Identifier: GO:0035472
Synonyms: CG receptor activity; chorio-gonadotrophin receptor activity; chorionic gonadotropin hormone receptor
Parent terms: is a G protein-coupled receptor activity; is a protein-hormone receptor activity
